Set: Methylmalonic aciduria
Species: Homo sapiens
Database: Enrichr library DisGeNET
Set type: genes associated with a disease
Resource: https://www.disgenet.org

Genes (28):
- TCN2 (transcobalamin 2)
- ACSF3 (acyl-CoA synthetase family member 3)
- CAVIN1 (caveolae associated protein 1)
- MMADHC (metabolism of cobalamin associated D)
- SUCLA2 (succinate-CoA ligase ADP-forming subunit beta)
- GPD2 (glycerol-3-phosphate dehydrogenase 2)
- MCEE (methylmalonyl-CoA epimerase)
- MMAB (metabolism of cobalamin associated B)
- MTHFR (methylenetetrahydrofolate reductase)
- SUCLG1 (succinate-CoA ligase GDP/ADP-forming subunit alpha)
- SOD2 (superoxide dismutase 2)
- HCFC1 (host cell factor C1)
- SUCLG2 (succinate-CoA ligase GDP-forming subunit beta)
- MMUT (methylmalonyl-CoA mutase)
- CD320 (CD320 molecule)
- LMBRD1 (LMBR1 domain containing 1)
- ABCD4 (ATP binding cassette subfamily D member 4)
- SPR (sepiapterin reductase)
- ALDH6A1 (aldehyde dehydrogenase 6 family member A1)
- SEPTIN2
- MMD (monocyte to macrophage differentiation associated)
- CYCS (cytochrome c, somatic)
- CRABP2 (cellular retinoic acid binding protein 2)
- MMACHC (metabolism of cobalamin associated C)
- TBX1 (T-box transcription factor 1)
- SEPTIN11
- MTR (5-methyltetrahydrofolate-homocysteine methyltransferase)
- MMAA (metabolism of cobalamin associated A)
